Organism: Saccharomyces cerevisiae S288C
Source: Alliance of Genome Resources disease annotations
Evidence codes: IEA electronic annotation

Associated genes (5):
- ORM2 (sphingolipid homeostasis protein ORM2): implicated via orthology, IEA based on ORMDL3 (Hsa)
- ORM1 (sphingolipid homeostasis protein ORM1): implicated via orthology, IEA based on ORMDL3 (Hsa)
- STI1 (Hsp90 cochaperone STI1): implicated via orthology, IEA based on STIP1 (Hsa)
- CPR3 (peptidylprolyl isomerase CPR3): marker via orthology, IEA based on PPIA (Hsa)
- CPR1 (peptidylprolyl isomerase CPR1): marker via orthology, IEA based on PPIA (Hsa)

Disease: childhood-onset asthma
A chronic asthma that is characterized by first presentation in early childhood.
Identifier: DOID:0080815
Synonyms: childhood asthma
Parent terms: is a chronic asthma
